Organism: Homo sapiens
Source: ChEA3 tissue library, other lower GI
Content: genes co-expressed with the factor in samples of this tissue

Co-expressed genes (300):
DPY19L4, ZNF140, ANKRD18EP, IFT70A, TAF1A, WDR89, ZNF256, PFN1P2, KLRA1P, MOSMO, CREB1, ROCK1, RAB40A, ZNF322, TTBK2, RRN3P1, C2orf69, RNF2, RPS6KB1, ZNF816, LL22NC03-80A10.6, ZNF137P, RAB11FIP2, ZNF883, ZNF569,
MFAP3, BMS1P22, ZNF564, HDX, ZNF404, TLCD4-RWDD3, ZNF23, UBE2Q2, C21orf91, OBI1, ZFP90, VDAC1P8, ZNF761, DNAJC27, PGGT1B, DENND6A, PEX1, FAM149B1, ERCC8, P2RY1, PLGLB1, LDHAL6FP, API5, ALG10B, HNRNPU,
STXBP4, GRPEL2, B4GALT6, CCSAP, CTD-2331H12.8, XX-CR54.1, TMF1, KLHL42, ZBED5, TMEM167A, ZNF699, OSGEPL1, WRN, ZDHHC20, ALG1L2, DONSON, ZNF614, HAUS6, HYCC2, ORC3, KANSL1L, ZNF28, ZNF286A, SNX16, OR2C3,
CHSY3, GOLM2, ZNF736, STX6, ARHGAP11B, IFT70B, TEX21P, ZNF260, ZNF721, PIP4P2, CSNK1A1, SMURF2, ZNF702P, TAOK1, TAB3, ADO, ANKRD6, ERI1, BCLAF3, RP11-160C18.2, ZNF718, GPRASP3, AEBP2, C3orf38, BRMS1L,
RP11-814E24.3, ZNF549, THUMPD3, EIF2AK3, ERLEC1P1, LHX4, RP11-266K4.1, ARK2N, AASDHPPT, GUSBP1, RP5-1173I20.1, SPIN4, MOB1A, L3MBTL3, RXYLT1, SYT16, SYCP2L, ITPRIPL2, UHRF2, ZNF354C, SEC22B, ZNF845, ATF2, NAF1, METTL15,
SLC6A17, ALG10, ZNF518A, PAXBP1, RBM12B, G2E3, BMS1P10, ZNF812P, ACVR2A, DNAJB14, GNRHR, PUS7L, RP11-204M4.2, MAP4K5, RP11-1023L17.1, AC011043.1, UBE2Q2P2, SYT15, RP5-1021I20.4, BEND3, PDE6C, RCAN3, TRMT5, ZNF649, TM4SF18,
GABPA, ZNF107, ADSS2, HLTF, NAB1, KLRC4-KLRK1, MIS12, ZNF17, RASGRP1, RP11-64D22.1, ARHGAP42, PTEN, ZNF529, CTD-2062F14.2, RMDN2, ZFP30, ZFP1, HNRNPA1P16, ZNF780B, ZBTB44, CUL5, ZNF525, ZNF550, UBE3A, NBEAP3,
TMEM260, MIER3, RAB18, PLEKHA2, ZNF680, ADCY10P1, DDX6, ZNF41, CH17-64J14.4, ZNF816-ZNF321P, RBAK, TAS2R20, YAP1, ZNF678, DPY19L2P2, CTC-471F3.5, SMAD5, PRKRA, FPGT-TNNI3K, ABC14-864958H18.2, APPBP2, JRKL, ZNF658, ROCK1P1, CBR4,
POT1, ZNF300, AC008914.1, LRRC37A6P, PABPC5, CTDSPL2, MRPS31P4, EFCAB7, NSD3, ZNF627, TPTE2P2, GPR63, ZNF141, EPM2AIP1, GPR85, RAD50, FBXW11, ZNF781, TIAL1, CNTN4, RPRD1A, NAA16, RP11-815J4.6, MRPL42, TAF5L,
SEPTIN7, ZBED8, ZNF493, DCAF16, GPATCH2L, ZNF519, ACBD3, RP11-488L18.4, DYNC1LI2, CHML, ZNF887P, CTD-2083E4.5, HECTD2, ZNF510, SLC30A5, ZNF441, ZBTB1, ZNF709, SUV39H2, ZNF112, TUBE1, GNPNAT1, EPB41L5, NPM1P37, CATSPERE,
ZNF197, RCBTB2, SMARCAD1, RP11-632K20.2, RBM26, ZNF12, ZDHHC17, MMAA, CCNJ, CEPT1, ZRANB2, ZNF184, ATP5F1AP10, ZNF605, SFPQ, LRIG2, CBLL1, ZNF225, RMP64, CSNK1A1P1, LRRC37A17P, TAS2R14, TSC22D2, CASP8AP2, CASD1,
ZNF43, FAM220A, TTC5, BCLAF1, RP11-526D8.11, MTERF1, RP11-496H1.1, ZBTB33, RP11-335G20.7, HCFC2, CARF, ZNF181, HEATR3, CTC-493P15.2, CACUL1, CTD-2104P17.1, ZNF595, CDC27, EYA1, C18orf54, OXR1, PTAR1, MFAP3L, ZNF229, SLC38A6

Transcription factor: ZKSCAN7 (zinc finger with KRAB and SCAN domains 7)
